# ZNF891 (zinc finger protein 891)

Organism: Homo sapiens
Source: ChEA3 tissue library, muscle
Content: genes co-expressed with the factor in samples of this tissue

Co-expressed genes (300):
C2orf92, ZNF506, CATSPER2, CHST12, SSTR2, ZNF383, MTO1, ZNF26, SLC35E3, LRRC74B, ZNF347, ZNF793, HYKK, RPS6KA5, IKZF3, RP11-124L9.2, DLEU1, ZNF493, FRRS1L, SHPRH, ZNF562, ZNF549, SPN, C2orf81, RP11-111M22.2,
ZNF19, KIR3DX1, HINFP, DISP2, LRRC57, RP11-307A17.2, ZNF674, CSPG4P12, CA5A, ZNF765, TSPAN10, SIGLEC10, ERVW-1, NOPCHAP1, C12orf76, FAM221A, ZNF445, CCDC30, HSD17B2, RP11-386I23.1, HLA-L, HELB, NPFFR1, RP11-226E21.4, RP11-9J18.1,
TMEM236, ZNF101, ZNF713, SLC27A5, ZBTB8B, UGT1A1, CTCFL, GLB1L3, WHAMMP3, PPP5D1P, RPAP2, TCF23, TPH2, MCF2L2, POU5F2, SLFN12L, ZNF527, F2RL3, SFXN2, MACROD2, ZNF429, ZNF37A, ADAM32, PLPP2, PEX26,
LILRA2, PLEKHD1, SPATA6L, CA5B, USP49, PDE6A, CTD-2554C21.2, ATXN3, NANOG, SCART1, FAM227A, CDKL5, AKR1B15, KIF6, ZNF675, ZNF382, GSTO2, CYP4F8, ZBTB25, SH2D3A, SZT2, SACK1F, C4BPB, FAM47E, OLA1P3,
HCAR1, ZNF483, GTF2IP7, C12orf60, ZNF519, CATSPERG, OR7D2, PDE12, SLC14A2, ZNF280D, ZNF431, ANKLE1, CAPS, RP11-646I6.3, ZC3H12D, ZNF780A, AC156455.2, TMC2, RBM28, ATP9B, GABPB2, TPTE2P2, POLR1HASP, LCLAT1, BX004987.1,
CLN5, NCMAP, GOLGA8R, NIBAN3, ZNF529, LINC02898, FMO5, CYP3A5, TMEM192, ZNF200, TSLIG3C, SMAD2, ITK, ZFP14, NWD1, ZNF440, TEX9, SLC44A3-AS1, SCG3, AP3B2, RP11-10O17.1, RP5-1000K24.2, HLA-DQA1, SLC28A2, CCDC125,
USP8, FRK, ZNF70, ZNF430, MAGI2, TIGD1, METTL8, LY9, CECR7, NPAP1, FAM228B, SCLY, HTRA4, GALR1, MYO15A, CFAP92, ALPK1, KLF8, SPP2, YIPF4, ZNF471, CCDC180, RP11-169L17.3, RP11-455G16.1, RILPL2,
INTU, CCDC144BP, RP11-47I22.4, SLC26A8, CFAP221, CATSPERB, TCAF2, GPALPP1, CYB5R5, CHRM5, EFCAB3, AC008072.1, MTRFR, GOLGA2P5, ZNF37BP, ZNF225, KLRD1, KIAA2012, PAAF1, ZNF546, RP11-526A4.1, INO80C, LILRB4, ZNF470, ZKSCAN3,
RP11-484L7.2, AGO3, FBXO15, RP11-286N22.8, ADGRF1, MRPS17P1, FAM241A, CEP43, FSIP2, ZNF426, ADAMTSL3, BCLAF3, KYNU, ZNF670-ZNF695, ZDHHC15, RASEF, ACBD7, GK5, SCIN, ZNF665, ZNF571, RP11-515E23.1, POC1B, SFT2D2, PGBD2,
SPIRE2, TTC34, GFI1B, NEDD4, CRYBB2P1, ALG11, KIAA1328, IGFL4, CFAP69, DNAAF1, ZNF773, B4GALNT2, YWHAQP5, SPIB, AL023806.1, CASP10, ADH4, ACSBG1, SHC4, MARVELD3, PRDM7, AC073065.3, RDH16, C15orf40, WDPCP,
RP5-1063M23.3, SCAI, SRARP, SCIMP, FOXL2NB, RP1-76C18.1, ABRAXAS1, CYB5R4, RP11-551L14.4, AC000367.1, EFHC1, EYS, RP11-536C10.3, REL, RP11-74M13.4, UNC80, ANXA13, CROCCP3, CHP2, EFCAB11, MAPKAPK5, FGF13, ZNF480, SLC6A20, ZSCAN30,
LRIG2, SLC35A3, ACSM2A, RAD51D, APOL4, CCDC148, RNF125, LINS1, DPY19L2P2, SAG, KCNB1, PDP2, DDHD1, NXNL2, CTD-2026D20.3, KLHL6, CAPS2, KLRK1, ZNF814, CYP1A2, IYD, WHAMMP2, SEC14L6, INSL6, COL28A1
